Gene list: ssx5
Organism: Homo sapiens
Source: Harmonizome dataset GeneRIF Biological Term Annotations
Set type: biological term
Association: gene-biological term associations from literature-supported statements describing functions of genes
Measurement: association by literature curation
synovial sarcoma, X breakpoint 5. The product of this gene belongs to the family of highly homologous synovial sarcoma X (SSX) breakpoint proteins. These proteins may function as transcriptional repressors. They are also capable of eliciting spontaneous humoral and cellular immune responses in cancer patients, and are potentially useful targets in cancer vaccine-based immunotherapy. While some of the related SSX genes are involved in t(X;18)(p11.2;q11.2) translocations that are characteristically found in all synovial sarcomas, this gene does not appear to be involved in such translocations. Two transcript variants encoding distinct isoforms have been identified for this gene. [provided by RefSeq, Jul 2013] (NCBI Entrez Gene Database, 6758)

Genes (2):
- SSX2 (SSX family member 2)
- SSX5 (SSX family member 5)
